SOAT1 (Homo sapiens): relations recorded in curated interaction databases

SOAT1 interacts with ACAP2 (IntAct/BioGRID) [PMID 27173435]; ADAM33 (IntAct/BioGRID) [PMID 28514442, 33961781]; ADGRG5 (IntAct/BioGRID) [PMID 28514442]; AGPAT3 (BioGRID) [PMID 33961781]; AIFM1 (IntAct/BioGRID) [PMID 29128334]; ALDOA (IntAct/BioGRID) [PMID 29128334]; ALYREF (IntAct/BioGRID) [PMID 29128334]; ANXA2 (IntAct/BioGRID) [PMID 29128334]; APOC2 (BioGRID) [PMID 33961781]; ARF1 (IntAct/BioGRID) [PMID 29128334]; ASGR2 (IntAct/BioGRID) [PMID 26186194, 28514442, 33961781]; ATAD3A (IntAct/BioGRID) [PMID 29128334]; ATAD3B (IntAct/BioGRID) [PMID 29128334]; ATG2A (IntAct) [PMID 31412244]; ATP2A1 (BioGRID) [PMID 34079125]; ATP5F1C (IntAct/BioGRID) [PMID 29128334]; ATP5MF (IntAct/BioGRID) [PMID 29128334]; B3GAT1 (BioGRID) [PMID 34079125]; BACE2 (BioGRID) [PMID 33961781]; BANF1 (IntAct/BioGRID) [PMID 29128334]; BCAP31 (BioGRID) [PMID 34079125]; BOLA2 (IntAct/BioGRID) [PMID 29128334]; BOLA2B (IntAct/BioGRID) [PMID 29128334]; BPNT2 (BioGRID) [PMID 33961781]; BSG (IntAct/BioGRID) [PMID 29128334].
SOAT1 interacts with CA9 (BioGRID) [PMID 28692057]; CANX (IntAct/BioGRID) [PMID 22045338, 29128334, 29568061]; CARNMT1 (IntAct/BioGRID) [PMID 28514442, 33961781]; CCDC47 (BioGRID) [PMID 35271311]; CDC42 (BioGRID) [PMID 31871319]; CDK5RAP2 (IntAct) [PMID 35709258]; CFTR (IntAct) [PMID 36012204]; CHMP4B (IntAct/BioGRID) [PMID 29128334]; CHTOP (IntAct/BioGRID) [PMID 29128334]; CKAP4 (BioGRID) [PMID 34079125]; CKB (IntAct/BioGRID) [PMID 29128334]; CLEC4E (BioGRID) [PMID 34709727]; CLTC (IntAct/BioGRID) [PMID 26496610]; CNTRL (IntAct/BioGRID) [PMID 26638075]; COPS5 (IntAct) [PMID 21145461]; COX4I1 (IntAct/BioGRID) [PMID 29128334]; COX7A2 (IntAct/BioGRID) [PMID 29128334]; CRELD1 (BioGRID) [PMID 33961781]; CUL1 (IntAct) [PMID 21145461]; CUL3 (IntAct) [PMID 21145461]; DCD (IntAct/BioGRID) [PMID 29128334]; DERL1 (BioGRID) [PMID 34079125]; DHFR2 (BioGRID) [PMID 34079125]; DIO3 (BioGRID) [PMID 33961781]; DKC1 (IntAct/BioGRID) [PMID 29128334].
SOAT1 interacts with DLD (IntAct/BioGRID) [PMID 29128334]; DNAJC1 (BioGRID) [PMID 33957083]; DNAJC16 (BioGRID) [PMID 33957083]; DNAJC25 (BioGRID) [PMID 33957083]; DSG1 (IntAct/BioGRID) [PMID 29128334]; DSP (IntAct/BioGRID) [PMID 29128334]; DUSP3 (BioGRID) [PMID 33961781]; ECSCR (BioGRID) [PMID 33961781]; ECT2 (BioGRID) [PMID 31586073]; EEF1E1 (IntAct/BioGRID) [PMID 29128334]; EEF1G (IntAct/BioGRID) [PMID 29128334]; EEF2 (IntAct/BioGRID) [PMID 29128334]; EHBP1 (IntAct/BioGRID) [PMID 27173435]; EIF5A (IntAct/BioGRID) [PMID 29128334]; ELOVL5 (BioGRID) [PMID 34079125]; EMC1 (BioGRID) [PMID 27342126]; EMD (IntAct/BioGRID) [PMID 29128334, 34079125]; ENTREP1 (IntAct/BioGRID) [PMID 26186194, 28514442]; EPRS1 (IntAct/BioGRID) [PMID 29128334]; ERGIC1 (BioGRID) [PMID 34079125]; ERLIN1 (BioGRID) [PMID 33961781]; ERLIN2 (IntAct/BioGRID) [PMID 29128334]; ETFA (IntAct/BioGRID) [PMID 29128334]; EVC2 (IntAct/BioGRID) [PMID 26638075]; EYA3 (BioGRID) [PMID 27432908].
SOAT1 interacts with EYA4 (BioGRID) [PMID 27432908]; FAM187B (IntAct/BioGRID) [PMID 26186194, 28514442, 33961781]; FAS (BioGRID) [PMID 34917906]; FBL (IntAct/BioGRID) [PMID 29128334]; FIS1 (BioGRID) [PMID 32877691]; FKBP8 (BioGRID) [PMID 32877691]; FLG2 (IntAct/BioGRID) [PMID 29128334]; FLOT2 (IntAct/BioGRID) [PMID 29128334]; GANAB (IntAct/BioGRID) [PMID 29128334]; GART (IntAct/BioGRID) [PMID 29128334]; GDI1 (IntAct/BioGRID) [PMID 27173435]; GFAP (IntAct/BioGRID) [PMID 29128334]; GID8 (BioGRID) [PMID 33961781]; GJD3 (BioGRID) [PMID 34079125]; GOLT1B (IntAct/BioGRID) [PMID 26496610]; GPAA1 (IntAct/BioGRID) [PMID 27173435]; GPR182 (BioGRID) [PMID 33961781]; H1-10 (IntAct/BioGRID) [PMID 29128334]; H4C1 (BioGRID) [PMID 30804502]; H4C11 (BioGRID) [PMID 30804502]; H4C12 (BioGRID) [PMID 30804502]; H4C13 (BioGRID) [PMID 30804502]; H4C14 (BioGRID) [PMID 30804502]; H4C15 (BioGRID) [PMID 30804502]; H4C16 (BioGRID) [PMID 30804502].
SOAT1 interacts with H4C2 (BioGRID) [PMID 30804502]; H4C3 (BioGRID) [PMID 30804502]; H4C4 (BioGRID) [PMID 30804502]; H4C5 (BioGRID) [PMID 30804502]; H4C6 (BioGRID) [PMID 30804502]; H4C8 (BioGRID) [PMID 30804502]; H4C9 (BioGRID) [PMID 30804502]; HRAS (IntAct) [PMID 30194290, 34591642]; HRNR (IntAct/BioGRID) [PMID 29128334]; HSCB (IntAct/BioGRID) [PMID 28380382]; HSD17B11 (BioGRID) [PMID 34079125]; HSD3B7 (BioGRID) [PMID 34079125]; HSP90AA4P (IntAct) [PMID 29128334]; HSP90AA5P (IntAct) [PMID 29128334]; HSP90AB3P (IntAct) [PMID 29128334]; HSP90B1 (IntAct/BioGRID) [PMID 29128334]; HSPE1 (IntAct/BioGRID) [PMID 29128334]; IARS1 (IntAct/BioGRID) [PMID 29128334]; IDH2 (IntAct/BioGRID) [PMID 29128334]; ILF2 (IntAct/BioGRID) [PMID 22939629, 29128334]; JUP (IntAct/BioGRID) [PMID 29128334]; KATNA1 (IntAct/BioGRID) [PMID 26496610]; KIF14 (BioGRID) [PMID 31586073]; KPNB1 (IntAct/BioGRID) [PMID 29128334]; KRAS (IntAct/BioGRID) [PMID 30194290].
SOAT1 interacts with LAMP1 (BioGRID) [PMID 34079125]; LAMP2 (BioGRID) [PMID 34079125]; LAMP3 (BioGRID) [PMID 34079125]; LDHA (IntAct/BioGRID) [PMID 29128334]; LDHB (IntAct/BioGRID) [PMID 29128334]; LMAN1 (BioGRID) [PMID 34079125]; LMNB1 (BioGRID) [PMID 34079125]; LNPK (BioGRID) [PMID 34079125]; LRRC59 (BioGRID) [PMID 34079125]; LRRN4CL (BioGRID) [PMID 33961781]; LYPD6 (IntAct/BioGRID) [PMID 26186194, 28514442, 33961781]; MALL (BioGRID) [PMID 33961781]; MARCKSL1 (IntAct/BioGRID) [PMID 29128334]; MBOAT7 (IntAct/BioGRID) [PMID 27173435]; MDH2 (IntAct/BioGRID) [PMID 29128334]; MKLN1 (IntAct/BioGRID) [PMID 27173435]; MOB2 (IntAct/BioGRID) [PMID 29128334]; MRPL12 (IntAct/BioGRID) [PMID 29128334]; MT-CO2 (IntAct/BioGRID) [PMID 29128334]; MTM1 (BioGRID) [PMID 27432908]; MTMR14 (BioGRID) [PMID 27432908]; MTMR6 (BioGRID) [PMID 27432908]; MTMR7 (BioGRID) [PMID 27432908]; MTMR8 (BioGRID) [PMID 27432908]; MYC (BioGRID) [PMID 36424410].
SOAT1 interacts with MYH11 (IntAct/BioGRID) [PMID 29128334]; NAP1L1 (IntAct/BioGRID) [PMID 29128334]; NDUFA10 (IntAct/BioGRID) [PMID 29128334]; NDUFA5 (IntAct/BioGRID) [PMID 29128334]; NDUFA9 (IntAct/BioGRID) [PMID 27173435]; NDUFS1 (IntAct/BioGRID) [PMID 27173435, 29128334]; NDUFS3 (IntAct/BioGRID) [PMID 29128334]; NME1 (IntAct/BioGRID) [PMID 29128334]; NR3C1 (BioGRID) [PMID 31182584]; NRAS (IntAct/BioGRID) [PMID 30194290, 34591642]; NUP155 (BioGRID) [PMID 34079125]; OAT (IntAct/BioGRID) [PMID 29128334]; OTULINL (BioGRID) [PMID 31056421]; PANX1 (BioGRID) [PMID 34079125]; PCDHB15 (IntAct/BioGRID) [PMID 26496610]; PDCD6IP (IntAct/BioGRID) [PMID 29128334]; PDHB (IntAct/BioGRID) [PMID 29128334]; PDIA3 (IntAct/BioGRID) [PMID 29128334]; PDLIM7 (IntAct/BioGRID) [PMID 26496610]; PEX19 (IntAct/BioGRID) [PMID 26186194, 28514442]; PFN1 (IntAct/BioGRID) [PMID 29128334]; PIGS (IntAct/BioGRID) [PMID 27173435]; PIP5K1C (IntAct/BioGRID) [PMID 29128334]; PKN2 (IntAct/BioGRID) [PMID 26496610]; PLEKHA4 (BioGRID) [PMID 31091453].
SOAT1 interacts with POPDC2 (BioGRID) [PMID 26186194]; POTEKP (IntAct) [PMID 29128334]; PPIA (IntAct/BioGRID) [PMID 29128334]; PPIAL4A (IntAct/BioGRID) [PMID 29128334]; PPM1A (IntAct/BioGRID) [PMID 29128334]; PPM1B (IntAct/BioGRID) [PMID 29128334]; PRC1 (BioGRID) [PMID 31586073]; PRDX3 (IntAct/BioGRID) [PMID 29128334]; PRDX6 (IntAct/BioGRID) [PMID 29128334]; PRKN (BioGRID) [PMID 35256949]; PSEN1 (IntAct/BioGRID) [PMID 25959826]; PTH1R (IntAct/BioGRID) [PMID 26186194, 28514442]; PTPN1 (BioGRID) [PMID 32877691]; PTPRN2 (BioGRID) [PMID 33961781]; PYCR1 (IntAct/BioGRID) [PMID 29128334]; RAB11A (IntAct/BioGRID) [PMID 26496610, 34079125]; RAB2A (IntAct/BioGRID) [PMID 26496610]; RAB35 (BioGRID) [PMID 34079125]; RAB5C (IntAct/BioGRID) [PMID 26496610, 34079125]; RAB7A (IntAct/BioGRID) [PMID 26496610, 34432599]; RAB9A (BioGRID) [PMID 34079125]; RAC1 (BioGRID) [PMID 31871319]; RAC2 (BioGRID) [PMID 31871319]; RAC3 (BioGRID) [PMID 31871319]; RANBP1 (IntAct/BioGRID) [PMID 29128334].
SOAT1 interacts with RARS1 (IntAct/BioGRID) [PMID 29128334]; RB1CC1 (BioGRID) [PMID 34226595]; RBMXL2 (IntAct/BioGRID) [PMID 29128334]; RHOA (BioGRID) [PMID 31871319]; RHOC (BioGRID) [PMID 31871319]; RHOD (BioGRID) [PMID 31871319]; RHOF (BioGRID) [PMID 31871319]; RHOG (BioGRID) [PMID 31871319]; RHOH (BioGRID) [PMID 31871319]; RHOT2 (BioGRID) [PMID 32877691]; RND2 (BioGRID) [PMID 31871319]; RND3 (BioGRID) [PMID 31871319]; RNF11 (IntAct/BioGRID) [PMID 28514442, 31985874, 33961781]; RNF4 (BioGRID) [PMID 29180619]; RNF5 (BioGRID) [PMID 32614325]; RPL27 (IntAct/BioGRID) [PMID 29128334]; RPL28 (IntAct/BioGRID) [PMID 29128334]; RPN1 (BioGRID) [PMID 32788342, 34079125]; RPN2 (IntAct/BioGRID) [PMID 29128334, 34079125]; RTCB (IntAct/BioGRID) [PMID 29128334]; RTN4R (IntAct/BioGRID) [PMID 28514442, 33961781]; SAYSD1 (BioGRID) [PMID 33961781]; SCN4A (BioGRID) [PMID 33961781]; SCYL2 (IntAct/BioGRID) [PMID 29128334]; SEC61B (BioGRID) [PMID 32788342, 34079125].
SOAT1 interacts with SEC62 (BioGRID) [PMID 34079125]; SEC63 (BioGRID) [PMID 33957083]; SEMA7A (IntAct/BioGRID) [PMID 28514442, 33961781]; SERBP1 (IntAct/BioGRID) [PMID 29128334]; SERINC2 (BioGRID) [PMID 33961781]; SET (IntAct/BioGRID) [PMID 29128334]; SFXN1 (IntAct/BioGRID) [PMID 29128334]; SHMT2 (IntAct/BioGRID) [PMID 29128334]; SLC16A1 (IntAct/BioGRID) [PMID 29128334]; SLC25A10 (BioGRID) [PMID 22939629]; SLC25A13 (IntAct/BioGRID) [PMID 29128334]; SLC25A3 (IntAct/BioGRID) [PMID 29128334]; SLC25A4 (IntAct/BioGRID) [PMID 29128334]; SLC25A46 (BioGRID) [PMID 32877691]; SLC25A5 (IntAct/BioGRID) [PMID 29128334]; SLC25A6 (IntAct/BioGRID) [PMID 29128334]; SLC3A2 (IntAct/BioGRID) [PMID 29128334]; SMPD3 (IntAct/BioGRID) [PMID 28514442]; SNRPGP15 (IntAct) [PMID 29128334]; SSR1 (BioGRID) [PMID 34079125]; ST7 (BioGRID) [PMID 29395067]; STAU1 (BioGRID) [PMID 30948266]; STIM1 (BioGRID) [PMID 34079125]; STOM (IntAct/BioGRID) [PMID 27173435]; STOML2 (IntAct/BioGRID) [PMID 29128334].
SOAT1 interacts with STUM (BioGRID) [PMID 33961781]; STX4 (BioGRID) [PMID 34079125]; SYVN1 (BioGRID) [PMID 31056421]; TCF7L2 (IntAct/BioGRID) [PMID 30833792]; TCTN2 (IntAct/BioGRID) [PMID 26638075]; TCTN3 (IntAct/BioGRID) [PMID 26638075]; TECR (IntAct/BioGRID) [PMID 29128334]; TERF1 (IntAct/BioGRID) [PMID 21044950]; TGOLN2 (BioGRID) [PMID 35696571]; TIPARP (BioGRID) [PMID 35439318]; TKT (IntAct/BioGRID) [PMID 29128334]; TMEM106B (BioGRID) [PMID 33545068]; TMEM128 (IntAct/BioGRID) [PMID 28514442]; TMEM17 (IntAct/BioGRID) [PMID 26638075]; TMEM184A (BioGRID) [PMID 33961781]; TMEM216 (IntAct/BioGRID) [PMID 26638075]; TMEM41B (BioGRID) [PMID 30352685]; TMEM63B (IntAct/BioGRID) [PMID 26496610]; TMPO (BioGRID) [PMID 34079125]; TMPRSS11B (BioGRID) [PMID 34709727]; TMPRSS12 (IntAct/BioGRID) [PMID 28514442, 33961781]; TMT1A (BioGRID) [PMID 34079125]; TOMM22 (IntAct/BioGRID) [PMID 29128334]; TP53 (BioGRID) [PMID 32807901]; TPI1 (IntAct/BioGRID) [PMID 29128334].
SOAT1 interacts with TPM1 (IntAct/BioGRID) [PMID 29128334]; TPM3 (IntAct) [PMID 29128334]; TRAP1 (IntAct/BioGRID) [PMID 29128334]; TRIM25 (BioGRID) [PMID 29117863]; TRIM67 (BioGRID) [PMID 36215168]; TSPAN5 (IntAct/BioGRID) [PMID 26186194, 28514442, 33961781]; TTYH1 (BioGRID) [PMID 33961781]; TXN (IntAct/BioGRID) [PMID 29128334]; UBIAD1 (IntAct/BioGRID) [PMID 23169578]; UPK1A (IntAct/BioGRID) [PMID 28514442]; UQCRC1 (IntAct/BioGRID) [PMID 27173435, 29128334]; UQCRC2 (IntAct/BioGRID) [PMID 29128334]; VAPA (IntAct/BioGRID) [PMID 26496610, 35271311]; VAPB (BioGRID) [PMID 35271311]; VDAC1 (IntAct/BioGRID) [PMID 29128334]; VDAC2 (IntAct/BioGRID) [PMID 29128334]; VDAC3 (IntAct/BioGRID) [PMID 29128334]; VMP1 (IntAct/BioGRID) [PMID 30833792]; VNN2 (IntAct/BioGRID) [PMID 28514442]; YIPF3 (IntAct/BioGRID) [PMID 28514442]; YWHAB (IntAct/BioGRID) [PMID 29128334]; YWHAE (IntAct/BioGRID) [PMID 29128334]; YWHAQ (IntAct/BioGRID) [PMID 29128334]; YWHAZ (IntAct/BioGRID) [PMID 29128334]; ZACN (BioGRID) [PMID 26186194].
SOAT1 interacts with ZRANB1 (BioGRID) [PMID 35944360].